MAFG (MAF bZIP transcription factor G)
Homo sapiens, ChEA3 tissue library, fibroblast

Content: genes co-expressed with the factor in samples of this tissue

Co-expressed genes (300):
NFE2L1, ZBTB7B, CLCN7, LEMD2, CEP170B, TMEM259, ATXN7L3, AP5Z1, GTPBP2, GPR107, MAFK, SLC4A2, SMCR8, CSNK1D, CDC42BPB, MMP14, MEF2D, NPLOC4, PPP1R12C, TMEM250, YKT6, PLEKHM2, GNB1, RGP1, CIC,
ZSWIM8, LAMP1, DLG4, TSSK5P, PKD1, SMG5, TAOK2, GRK2, PPP6R1, GAK, IGF2R, KDM5C, CICP14, SBF1, ASB1, PPP1R9B, ANKRD52, INPPL1, SEC61A1, PPP1R18, CHPF2, USP20, SEC16A, UPF1, AKT1,
WIZ, FURIN, DNAJB2, HYOU1, MGAT4B, LONP1, ADCY6, NSMF, ZNF646, DVL1, PGAP6, SLC38A10, SLC12A4, FAM219A, STRN4, SUPT6H, BCAR1, GNA11, ARHGEF2, PHF1, ARL8A, ATXN1L, ZFAND3, RUSC2, GDI1,
PI4K2A, RAB35, CHPF, RPTOR, SH3BP5L, C15orf62, SMURF1, FAM168B, TEKTIP1, USF2, DVL3, ZNF316, MAPKAPK2, AP2A1, SUPT5H, UBE2Z, ATRN, PLXNA1, RAB11FIP3, TRAPPC10, TRAF7, ULK1, ANAPC2, RAI1, TMEM63B,
FBRS, WDTC1, MINK1, RAPGEF1, LIMK1, LZTS2, GRINA, PPP6R2, AP2A2, RAB11FIP5, BRD1, ARHGEF11, MOGS, ARFGAP1, MAST2, SENP3, KLF16, ERF, KHNYN, KIFC3, PPP1R15A, SDF4, EXOC7, MGRN1, SLC16A3,
FZR1, HGS, MCL1, FKBP8, ESRRA, MADD, FXR2, SLC39A7, INTS1, SLC3A2, KIRREL1, HIRA, MPRIP, CLPTM1, SLC66A2, METRNL, ZDHHC5, LRP10, ZDHHC18, ZNF777, ABL1, IRAK1, PKN1, ABHD17A, SAMD4B,
SCAF1, SCRIB, NELFB, CCAR2, UBN1, DGKZ, ZNF512B, BCL9L, BAHD1, BCL2L2, PHRF1, SCYL1, MAP7D1, REXO1, SQSTM1, MECP2, KDM2A, APH1A, SKI, TBKBP1, ELK1, WDR82, CBARP, ITPRIP, TSC22D4,
NOMO1, ZC3H7B, TLE5, SH3GLB2, POLR2A, ABR, MIB2, RAB43, ZMIZ2, KMT2D, IP6K1, POFUT2, MARK2, CSNK1G2, VEGFA, DNM2, BLTP2, BAG6, PIEZO1, APP, NEURL4, SYMPK, ZMIZ1, EVI5L, CLSTN1,
ZNF598, CLIP2, ATF4, FOXK2, TESK1, ABCA2, FKBP10, RRBP1, UBR4, ISY1-RAB43, RP11-1212A22.1, MIDN, DAPK3, ATP2A2, ORMDL3, PLXNB2, INF2, MARK4, PLCG1, ZFTRAF1, ARF3, MEGF8, HDAC5, MLLT6, WDR81,
GBF1, TNK2, USP36, TFE3, GSK3A, CTDP1, DENND5A, RP11-958N24.1, KLC2, TMEM127, MFSD12, RABL6, PWWP2B, GNL1, CHTF8, NDST1, ATXN2L, MKNK2, KIFC2, SACK1G, SYVN1, AP3D1, MYO9B, ZNF865, GANAB,
ZNF592, RNF224, TRIB3, ZZEF1, TMEM132A, TRIM25, KMT2B, GNB2, ADAM15, PROB1, TNFRSF10B, AP5B1, PEX5, PRRC2B, JOSD1, ZFYVE27, ZER1, ZBTB22, STX5, PEA15, NUTM2A, CUEDC1, ACIN1, UBE3C, TAP2,
PITPNM1, RARA, EIF4G1, GIPC1, GNAS, CRTC2, P4HB, SND1, NCOR2, MLLT1, PKD1P1, SLC25A25, ARHGAP23, TBC1D9B, KLHL21, DLST, CAPN15, FBXL19, BRPF3, MID1IP1, LENG8, PLEKHM1, TGFB1, ATP8B2, HNRNPUL2-BSCL2
